# HIV Infection

Organism: Homo sapiens
Source: Harmonizome dataset Reactome Pathways 2014
Set type: pathway

A Lentivirus infectious disease that results_in destruction of immune system, leading to life-threatening opportunistic infections and cancers, has_agent Human immunodeficiency virus 1 or has_agent Human immunodeficiency virus 2, which are transmitted_by sexual contact, transmitted_by transfer of blood, semen, vaginal fluid, pre-ejaculate, or breast milk, transmitted_by congenital method, and transmitted_by contaminated needles. The virus infects helper T cells (CD4+ T cells) which are directly or indirectly destroyed, macrophages, and dendritic cells. The infection has_symptom diarrhea, has_symptom fatigue, has_symptom fever, has_symptom vaginal yeast infection, has_symptom headache, has_symptom mouth sores, has_symptom muscle aches, has_symptom sore throat, and has_symptom swollen lymph glands.. Includes the spectrum of human immunodeficiency virus infections that range from asymptomatic seropositivity, thru AIDS-related complex (ARC), to acquired immunodeficiency syndrome (AIDS).|An infection caused by the human immunodeficiency virus. (Experimental Factor Ontology, EFO_0000764)

Genes (219):
AAAS, AP1B1, AP1G1, AP1M1, AP1M2, AP1S1, AP1S2, AP1S3, AP2A1, AP2A2, AP2B1, AP2M1, AP2S1, APOBEC3G, ARF1, ATP6V1H, B2M, BANF1, BTRC, CCNH, CCNT1, CCNT2, CCR5, CD247, CD28,
CD4, CD8B, CDK7, CDK9, CHMP2A, CHMP2B, CHMP3, CHMP4A, CHMP4B, CHMP4C, CHMP5, CHMP6, CHMP7, CTDP1, CUL5, CXCR4, DOCK2, ELL, ELMO1, ELOA, ELOB, ELOC, ERCC2, ERCC3, FEN1,
FURIN, FYN, GTF2A1, GTF2A2, GTF2B, GTF2E1, GTF2E2, GTF2F1, GTF2F2, GTF2H1, GTF2H2, GTF2H3, GTF2H4, HCK, HLA-A, HMGA1, KPNA1, KPNB1, LCK, LIG1, LIG4, MNAT1, NCBP1, NCBP2, NEDD4L,
NELFA, NELFB, NELFCD, NELFE, NMT1, NMT2, NPM1, NUP107, NUP133, NUP153, NUP155, NUP160, NUP188, NUP205, NUP210, NUP214, NUP35, NUP37, NUP42, NUP43, NUP50, NUP54, NUP58, NUP62, NUP85,
NUP88, NUP93, NUP98, PACS1, PAK2, PDCD6IP, POLR2A, POLR2B, POLR2C, POLR2D, POLR2E, POLR2F, POLR2G, POLR2H, POLR2I, POLR2J, POLR2K, POLR2L, POM121, PPIA, PSIP1, PSMA1, PSMA2, PSMA3, PSMA4,
PSMA5, PSMA6, PSMA7, PSMA8, PSMB1, PSMB10, PSMB11, PSMB2, PSMB3, PSMB4, PSMB5, PSMB6, PSMB7, PSMB8, PSMB9, PSMC1, PSMC2, PSMC3, PSMC4, PSMC5, PSMC6, PSMD1, PSMD10, PSMD11, PSMD12,
PSMD13, PSMD14, PSMD2, PSMD3, PSMD4, PSMD5, PSMD6, PSMD7, PSMD8, PSMD9, PSME1, PSME2, PSME3, PSME4, PSMF1, RAC1, RAE1, RAN, RANBP1, RANBP2, RANGAP1, RBX1, RCC1, RNGTT, RNMT,
RPS27A, SEH1L, SKP1, SLC25A4, SLC25A5, SLC25A6, SSRP1, SUPT16H, SUPT4H1, SUPT5H, TAF1, TAF10, TAF11, TAF12, TAF13, TAF1L, TAF2, TAF3, TAF4, TAF4B, TAF5, TAF6, TAF9, TAF9B, TAT,
TBP, TCEA1, TPR, TSG101, UBA52, UBB, UBC, VPS28, VPS37A, VPS37B, VPS37C, VPS37D, VPS4A, VPS4B, VTA1, XPO1, XRCC4, XRCC5, XRCC6

Link: http://www.reactome.org/PathwayBrowser/#/R-HSA-162906
